Organism: Homo sapiens
Source: Harmonizome dataset InterPro Predicted Protein Domain Annotations
Set type: protein domain
Association: protein-protein domain associations by sequence similarity to domain signatures
Measurement: association by computational motif search

Genes (26):
- BSPH1 (binder of sperm protein homolog 1)
- ELSPBP1 (epididymal sperm binding protein 1)
- F12 (coagulation factor XII)
- F2 (coagulation factor II, thrombin)
- FN1 (fibronectin 1)
- HABP2 (hyaluronan binding protein 2)
- HGF (hepatocyte growth factor)
- HGFAC (HGF activator)
- IGF2R (insulin like growth factor 2 receptor)
- KREMEN1 (kringle containing transmembrane protein 1)
- KREMEN2 (kringle containing transmembrane protein 2)
- LY75-CD302 (LY75-CD302 readthrough)
- MMP2 (matrix metallopeptidase 2)
- MMP9 (matrix metallopeptidase 9)
- MRC1 (mannose receptor C-type 1)
- MRC2 (mannose receptor C-type 2)
- MST1 (macrophage stimulating 1)
- MST1L (macrophage stimulating 1 like (pseudogene))
- PIK3IP1 (phosphoinositide-3-kinase interacting protein 1)
- PLAT (plasminogen activator, tissue type)
- PLAU (plasminogen activator, urokinase)
- PLG (plasminogen)
- PRSS12 (serine protease 12)
- ROR1 (ROR family WNT receptor 1)
- ROR2 (ROR family WNT receptor 2)
- SEL1L (SEL1L adaptor subunit of SYVN1 ubiquitin ligase)

Gene set: Kringle-like fold
Link: https://www.ebi.ac.uk/interpro/entry/IPR013806
